Organism: Homo sapiens
Source: Alliance of Genome Resources disease annotations
Evidence codes: IEA electronic annotation

Associated genes (1):
- FGA (fibrinogen alpha chain): implicated via orthology, IEA based on fga (Dre)

Further genes annotated to more specific terms (167):
ABCB1, ABCC6, ABCG2, ACE, ACVRL1, ADAMTS2, AEBP1, AGT, ALB, APOE, ATP7A, ATP7B, B2M, B3GALT6, B4GALT7, BCL2L10, BMP10, C1R, C1S, CAT, CBL, CBX7, CCL2, CCM2, CCN1,
CCND1, CCND2, CCND3, CD40, CD40LG, CD46, CD86, CDC42, CDC42BPA, CDC42BPB, CDC42BPG, CDKN2A, CFHR1, CHI3L1, CHST14, COL1A1, COL1A2, COL3A1, COL5A1, COL5A2, CTLA4, CXCL10, CXCR4, CYP1A1, CYP2C19,
DCN, DIS3, DSE, DSG2, ELN, ENG, ENPP1, EPHX1, ERCC1, ERCC2, EXOSC2, FASLG, FCGR2A, FCGR3A, FGG, FKBP14, FLNA, FLT1, FLT3LG, FTO, GDF2, GGCX, GPX1, GPX3, GSTM1,
GSTP1, GSTT1, H19, HFE, HK1, HLA-DQA1, HMOX1, ICAM1, IFNL3, IFNL4, IGF1, IGF2R, IL10, IL1A, IL1B, IL1RN, IL27, IL4R, IL5, IL6, IRF4, IRF8, KDR, KNG1, KRAS,
KRIT1, LIG4, LOX, LUM, MAF, MAP3K3, MEFV, MET, MIR155, MIR17, MIR320A, MMP2, MTHFR, MTR, MTRR, MYD88, NFKBIA, NONO, NOTCH2, NOX1, NQO1, NRAS, PDCD10, PF4, PIK3CA,
PLAT, PLOD1, PML, POLR1G, PON1, PRAME, PRDM5, PTEN, PTGIS, RANBP2, RBP1, RNF213, ROBO1, SLC39A13, SMAD4, SOD2, SPARC, SPP1, STK24, STK25, STK26, TCN2, TERT, TFRC, TGFB1,
THBS2, TNF, TNFRSF10A, TNFRSF17, TNXB, TP53, TSLP, TYMS, VEGFA, XDH, XPO5, XRCC3, XRCC4, XRCC5, XYLT1, XYLT2, ZNF469

Disease: vascular hemostatic disease
Pathological processes involving the integrity of blood circulation. Hemostasis depends on the integrity of BLOOD VESSELS, blood fluidity, and BLOOD COAGULATION. Majority of the hemostatic disorders are caused by disruption of the normal interaction between the VASCULAR ENDOTHELIUM, the plasma proteins (including BLOOD COAGULATION FACTORS), and PLATELETS.
Identifier: DOID:484
Synonyms: Hemostatic Disorder; hemostatic disorders; Vascular Hemostatic Disorder; vascular hemostatic disorders
Parent terms: is a vascular disease; is a hemorrhagic disease
Child terms with annotated genes: lymphoplasmacytic lymphoma (7); IgA vasculitis (14); hereditary hemorrhagic telangiectasia (7); Ehlers-Danlos syndrome (27); pseudoxanthoma elasticum (11); cryoglobulinemia (9); cavernous hemangioma (19); multiple myeloma (93)
